Organism: Mus musculus
Source: miEAA, GO Annotations indirect mature

microRNAs (10):
- mmu-miR-466q
- mmu-miR-144-3p
- mmu-miR-7212-3p
- mmu-miR-669c-3p
- mmu-miR-503-3p
- mmu-miR-466f-3p
- mmu-miR-672-3p
- mmu-miR-8118
- mmu-miR-467f
- mmu-miR-16-1-3p

microRNA set: regulation of bundle of His cell action potential (GO:0098905)
